Set: MP:0000008 increased white adipose tissue amount
Species: Mus musculus
Database: Enrichr library MGI Mammalian Phenotype 2017
Set type: genes associated with a phenotype

Genes (32):
- Adipor1 (adiponectin receptor 1)
- Akr1b10 (aldo-keto reductase family 1, member B10)
- Alms1 (ALMS1, centrosome and basal body associated)
- Brs3 (bombesin-like receptor 3)
- Ces1g (carboxylesterase 1G)
- Crtc1 (CREB regulated transcription coactivator 1)
- CSHL1
- Esr1 (estrogen receptor 1 (alpha))
- Fen1 (flap structure specific endonuclease 1)
- Fgf21 (fibroblast growth factor 21)
- Fgl1 (fibrinogen-like protein 1)
- Gdf15 (growth differentiation factor 15)
- Ghr (growth hormone receptor)
- Gnas (GNAS complex locus)
- Gprc6a (G protein-coupled receptor, family C, group 6, member A)
- Hdc (histidine decarboxylase)
- Hrh1 (histamine receptor H1)
- Il18 (interleukin 18)
- Kdm3a (lysine (K)-specific demethylase 3A)
- Lep (leptin)
- Lztfl1 (leucine zipper transcription factor-like 1)
- Ncor2 (nuclear receptor co-repressor 2)
- Nos3 (nitric oxide synthase 3, endothelial cell)
- Npy6r (neuropeptide Y receptor Y6)
- Ntsr1 (neurotensin receptor 1)
- Pcsk1 (proprotein convertase subtilisin/kexin type 1)
- Prdx3 (peroxiredoxin 3)
- Pyy (peptide YY)
- Rai1 (retinoic acid induced 1)
- Sim1 (single-minded family bHLH transcription factor 1)
- Snap25 (synaptosomal-associated protein 25)
- Tbc1d1 (TBC1 domain family, member 1)
